Organism: Homo sapiens
Source: TFLink, small- and large-scale evidence (part 2 of 2)

Targets, continued:
GK5, DOCK4, RPL35, MXI1, SDHAF3, SLC39A11, MAU2, MAP2K4, TADA1, MCL1, TCIRG1, RCC1, GOPC, GNB1L, CENPU, DELE1, C2orf42, MARK4, PARN, PPP6R2, CDC50A, SLTM, CUL2, ING1, TDRD7,
RBM42, ADCY6, TTI2, TIMM50, GCA, IRF1, CGRRF1, SNRNP27, PTP4A2, FASTKD1, ESPN, LAMTOR2, ZNFX1, HAUS4, CDT1, AP1G2, RPL24, CDV3, DCUN1D3, DNAJB9, AP2A2, WDR93, PDS5B, AXIN2, ZHX1-C8orf76,
ADNP, LMNA, TAS1R1, PWP2, TRAPPC8, ZBTB1, TNFAIP2, PRIMPOL, ZBTB25, MAP1LC3B, KIFC3, LRRC45, CSNK1A1, CERS2, DMAP1, BANP, DET1, PNPLA2, MLYCD, DENND2B, PDCD11, ESAM, SECISBP2L, SHFL, ZGPAT,
MLLT10, LIG3, CCDC32, ZNF367, EXO5, FAM220A, ATP1B1, NSUN3, MARK3, ENDOV, RPL34, MARK2, ITGA3, ANKRD65, ARSB, RAB37, GTF3C2, PAK1IP1, AHCYL1, RBM25, MCM7, ERH, FANCI, LYRM1, SMIM5,
ATOSA, ZNF165, SH3BGRL3, COMMD2, AJUBA, CACNG2, RFNG, STAM, TUBB4B, ATAD5, RNASEH2B, SETD5, MRPS10, SEH1L, AP3B2, CAMTA1, RFLNA, BORA, ECI1, HYAL1, ABHD14A-ACY1, POLDIP2, OPLAH, KAT6A, INPP5A,
RAB11FIP1, NSUN6, CTDSP1, SNRPG, COPS7B, SH3YL1, CLDN23, CCR10, PWWP2A, BDH2, TMEM126A, UXS1, ERBIN, SAMD15, LRP12, RRAS, MBNL1, CDH23, DDIAS, VARS2, ITIH1, KDM5B, GINS3, ZNF827, LIG4,
CDCA8, NSL1, CLCF1, NIPSNAP2, CCND3, CASTOR3P, TBPL1, B3GNT2, PSMD11, IFITM2, CES3, C3orf52, TNFAIP1, ZNRF1, AGK, ST20, MEX3D, FITM2, MYL12A, BBIP1, STK32C, LRCH3, NPHP1, AFAP1, MCM6,
SEPTIN8, SDK2, ZNF839, GPR107, CIRBP, GATC, CTSB, PYROXD2, UBL5, EIF6, ARLN, FBXO3, METTL15, SNRPD1, DPP8, PSMD12, CEP55, CSDE1, RBM17, ANO3, TSC22D2, OBSCN-AS1, ACTRT3, HEXIM1, GDI2,
CPOX, SAMD8, AGPS, USP2, UNC93B1, CDK11A, ETFRF1, ZRSR2, SCG3, ANKRD37, THAP5, EMC3, ACSF2, NDUFAF6, GTF2F2, FAU, CARD19, RPP38, PAIP2, CALM1, POLR2M, CUL9, LIN28B, SEZ6L2, FBXO22,
ZNF354A, ANKAR, FBN3, PIK3R4, LRP2BP, TMEM38A, SF3A1, ARFGEF3, SLC1A5, ANKEF1, PIEZO2, PLCB1, NCOA2, NAA50, MATN1, KANSL1, ADIPOR2, CHMP7, TGDS, CCL20, TRIM24, KANSL3, BNIP1, TCF7L2, CEPT1,
SACK1H, FOXQ1, POLR3E, MFGE8, NABP1, YBX3, PYURF, JUNB, POLR3G, ZNF16, NRM, AHCTF1, ADPGK, FOXN2, CASP9, GPN1, VILL, ACYP2, PTK6, ALKBH1, COQ8B, PSMC4, TYMP, TPST1, RPL27,
LRRC46, PTPRG, INSIG2, DVL1, ARMH3, NET1, CNTNAP1, EIF4EBP2, APOC4, C22orf46P, RFFL, RBSN, CTIF, TENT2, TRIAP1, WRNIP1, STEAP1, POGLUT1, AGBL5, PELI1, PCBD2, SENP5, RNF103, SNX19, LDLR,
ZNF589, LUZP1, RBM22, MFAP3L, VPS41, ERN1, SEPTIN2, NOSIP, CDKN2C, PHYKPL, TMEM120A, PTPRK, EAF2, ATG12, DHDDS, KATNAL1, PAIP1, MOK, CHMP6, SLC35B1, ARHGEF37, TAF5, TMEM141, SH3PXD2B, TCAF2C,
RCOR1, TMEM250, ITGA2B, CFDP1, BFSP1, CSNK2B, TTC4, ZBTB20, DLC1, C5orf34, FRA10AC1, CRIPTO, ZNF140, ZNF572, APOC3, PRKCA, NACA, ITPR1, YARS1, REPS1, ACY1, SERINC5, USP45, SLC25A12, RRP15,
PMF1, GRAMD4, ASPM, SVIL, MOAP1, PIGL, PARK7, YIPF2, CIMIP6, POLR3D, RBFOX2, HNRNPL, RNF111, ADAP2, MAP2K3, PPP1R3C, ASB8, RAB5B, TMEM175, DLGAP4, FLNB, YAE1, HDGF, STX3, PLPP5,
DSP, UBTF, FGGY, ANKRD13C-DT, AK3, FOSL2, METTL9, FAM43A, PCNX1, ARL14EP, TRMT61A, ZNF461, SNURF, HIPK1, MMAB, ARL5B, ZBED5, GRAMD1C, MAZ, ABHD13, MTERF4, SOCS4, ZNF496, SLC35B3, HACL1,
INHA, MERTK, CALR3, PSMD9, THEM4, FAM169A, RAI14, DLG5, CXCL17, LGR4, SEC24D, SPTLC2, REXO5, TIGD1, TMEM106C, PGP, EVI5, RPL13, BCR, CD99, CRBN, SLC30A7, MRPS23, N4BP2L1, COMMD4,
LYPD5, HSD17B14, ATP1A1, PAXBP1, ZNF251, TLNRD1, BCAR3, UQCC3, EML6, EXD3, IMPA1, COG2, THUMPD2, PAK4, SEC24A, CPT2, MRTO4, TMC7, NUDC, PFN2, AMDHD1, DOLK, SYNDIG1L, RFC3, ASF1A,
SLC34A1, THOC2, ZNF385A, ELOVL1, NOMO3, SSBP2, TMPRSS9, DCXR, GGT1, GTF2E2, SUPT5H, RAB27A, CCT2, ALKBH4, ATF5, ABCA3, KNSTRN, SIK2, UTP23, NFKBIE, RPL26, EIF3F, FGF21, CCL15, CILK1,
GRPEL2, TRMT5, GRIN1, CYP2U1, C3, PHKB, HDAC5, EFTUD2, COL26A1, HAUS5, NR1D2, MAFA, TNIP2, TMEM267, LBHD1, ZNF460, NMRAL1, TAF1B, C6orf89, SAAL1, RP9, C1S, DBP, RNF121, KLB,
ILK, SLC7A6OS, NOC3L, SCP2, RPTOR, RFC4, TRABD2A, TBX2, USP42, ATN1, ALKBH2, CHD9, ZNF543, TMEM198, JMJD1C, ZHX1, GNAI3, ZNF282, NHERF1, OTOP2, CDC42SE1, GOLGA1, ARHGAP19, RNF8, MAPK14,
TBC1D16, UBR3, TECPR2, LTV1, AS3MT, TUSC2, EEA1, UNC79, RSPH3, CPA3, ZNF268, UGT2A3, HNRNPH3, ATP23, IFI30, ZNF653, SYMPK, TEAD4, HNRNPA1, SNAP47, AOX1, CRYM, AP4B1, AKAP3, STAG2,
CGB1, DHRS2, APOBEC3C, WDR5B, CBX8, DNAJB6, ZNF609, LTO1, PLK1, RAB4A, ACSL5, LMBRD1, EFNA3, PFKFB3, LRRC40, PLPPR1, MRI1, PCGF3, DNAI4, SLC50A1, ZNF724, PEX11A, CLDN7, FAM117B, CEP164,
RAP1GAP, ZNF554, DNAJC16, FSD1, PTRH2, TMEM179B, SLC38A9, NDUFAF8, DNASE1, ZNF846, LACTB, RNF130, TMEM80, SNU13, ZNF263, F2, RND2, TRDMT1, SNRPE, ADCK1, USP8, CDH24, GMPS, COMTD1, TMOD3,
NFKBIA, DDX17, CRYGS, MAN1A1, ZNF668, OXR1, SP3, CAMLG, FAN1, CIAO2B, FBLL1, CNTRL, NDST2, TFRC, CBX3, ADSL, ANKRD36C, POLR2I, CCT4, FAAH, LARP4, ANKRD36, SOX13, LAMP1, BCAS2,
LIMD1, IQGAP2, NES, CCDC86, GRN, CAPRIN1, USP54, PDRG1, LDAH, AP2B1, PUF60, UHMK1, TEAD3, KIF5B, DGAT1, TIMM10B, ELOVL7, UHRF2, QRICH1, HSPE1-MOB4, IDH3A, SLC35D2, PIGT, SRPRA, TOR1B,
PKIG, H2AC11, TST, PROX1, PGGT1B, BTBD7, VPS35L, RHOT2, STK4, BAP1, SERPINA11, FUS, TLE1, CPS1, BPHL, CSK, MAPKBP1, GTF2B, FAM193A, CCL15-CCL14, MAT2B, HBS1L, AGPAT3, CHID1, SNAI1,
SCG2, UGT2B10, UROD, GM2A, NCOA5, YTHDF1, RNF215, CNNM2, PRKAG1, FAM86B2, ZCCHC9, CHD6, ZC3H3, MECR, CIAO1, ZMYND8, TTC9C, TERF2IP, IQANK1, KDM2A, NUP205, KPNA3, TTC39A, EZR, FZD5,
ITFG2, SARAF, NDUFA12, ZC3H12A, CCDC24, GON7, CPSF3, CIB4, EDEM1, ELOVL6, UQCRQ, MXRA7, PHLDB3, CCDC43, HELQ, NOP2, RNF128, C1QTNF6, TRIM28, NSFL1C, ZSCAN26, ZNF771, NDUFB3, RBMX, OSBPL7,
UBXN1, SRARP, FAM187A, RNASE11, HRCT1, DYM, BSX, KIF2A, PRKAB2, KLLN, ALG10B, GTF2H2C, REPIN1, RNF149, EPHB4, LMNB1, CHST15, MBNL3, AFMID, UBE2A, NFIX, C8orf76, ZNF491, ADH6, NEDD4,
CENPA, EPHA1, TRNAU1AP, XTBD1, PPEF1, GALNT4, DNAAF8, TNRC6A, ZNF197, PRKCE, POLR2K, RXRB, ABTB1, ZNF319, GYS1, FAM151B, LMBR1, SLC71A3P, RNFT2, UMPS, MAIP1, WASHC2C, SIX5, GRPEL1, GTF2H4,
SPRING, MCM3, CCDC85A, HSPA8, PTPRA, C19orf25, RBM18, C11orf91, MIPEP, WDR36, COPS8, KRT18, KLRG1, BKGD, CARS2, ASL, AKAIN1, TTC14, AGMAT, BAZ2A, PRR7, THAP6, WDR62, C19orf38, PPM1G,
CALM3, C4BPA, DHX32, TESK2, ZSWIM4, HSPA2, CAPZA2, DPP9, MAGOH, CPNE8, ILKAP, RAD54L, TEX264, MCM4, ZNF593, WDR74, CEMIP2, COX7C, HIC1, MFAP1, ARHGAP5, PIGM, NUP42, LTBP3, UGCG,
ZBED6, ORC6, TRAPPC3, SUPT20H, MFAP3, RPL28, ARPC1A, CFI, PWWP3A, BAHCC1, MBLAC2, UBA52, GPR37L1, DGAT2, TIMP2, EBPL, CTXN2, ARSK, PRKRIP1, IMMP2L, SLC52A2, TRPC4AP, MEIS2, RMC1, EIF3L,
STAU1, UCK1, CYP1A1, COXFA4L3, COG1, BRSK2, EHMT2, TRIM33, CCDC18, ACP3, COPA, RMND1, ATP13A2, CTSD, AKR1C1, BEND3, RPS13, USP4, MRPS31, CLK3, FRS3, COXFA4, CASKIN2, CCDC82, TMED5,
TRIM67, AGGF1, POP7, CDKN1A, BICRAL, GET1, RPS25, SMPD2, MADCAM1, RTL10, RRAGA, ZNF256, JOSD1, PGBD3, PIM1, PRLHR, EXT1, CGN, MLEC, CENPT, WDR59, IER3IP1, RPL6, PAQR9, HECTD4,
VMA21, ATP5MC2, RAB8B, PICK1, VPS36, ARHGEF18, ALDOC, EPG5, ELF3, R3HCC1, RARS1, BCO2, CACNA1G, C17orf75, RNF43, EXOSC3, HDHD2, AEBP2, PHLPP2, CCDC77, TMEM260, PPP1R9A, RNF2, TTC33, MEF2A,
CATIP, COX18, ATP6V1A, H3C1, RPL36A, MIB1, ABLIM1, ATP6V0C, CCNC, ADAP1, PGRMC1, APMAP, BLOC1S1, HMGB2, ZNF573, TXLNG, GNL2, ATP5MG, NUDT3, SIRAL2, SLIRP, PTCD1, ZNF391, OLFM3, CCNT1,
NCSTN, THOC1, MRPL27, SART1, TOR4A, ERI2, VPS72, C1GALT1C1, PSMF1, COA6, AZIN1, CPLX3, MTTP, PRKD3, POLD3, HIF1AN, ARL15, ZNHIT2, CFAP20, SCGB1C2, UTP11, CHP1, RPS4X, ADCK5, RPS16,
CYP20A1, ENDOG, MOGAT3, APOC2, NSD3, RBX1, BCL2L11, TF, TMEM51, SLC38A12, ZNF570, CCDC186, DBF4, AARS2, KIAA1217, MRPL24, AMBRA1, HSP90AA1, PHKG2, MRPL50, C1QL1, AFF4, RHOB, DOCK6, TRMT6,
SP5, LETMD1, FBXL17, SERP1, INTS8, RPS18, EP400P1, PRRG2, SLC60A1, BDH1, TMEM45B, PRND, PRMT7, CNOT2, SEMA3D, SLC39A4, SLC7A6, NDRG2, SHC2, ELAC1, SOX5, OPA1, CPSF4, C19orf53, SLC44A1,
C2, MPC1, TMEM131, DCPH1, FAM86B1, CD8A, NR1H3, CCDC90B, ARL2BP, ASCC1, SUZ12, ZNF232, ZBTB14, RBM12, KLHDC4, ZSWIM7, SCNN1A, H2AC20, TXNRD2, ZBTB41, SNAP23, DKC1, CD164, SRSF11, TSPAN3,
NKAP, GRB7, ANGEL2, SNTG1, NCOA4, NPAS1, C2orf76, UBP1, E2F2, DNAI1, H2BC17, NARF, ASPH, GTF3C3, CKLF, FLYWCH1, ZNF223, AIMP2, THUMPD1, SIL1, STAT1, EIF2D, SCARB1, RAB43, NPM3,
RRS1, HNRNPAB, CDK5RAP1, HSCB, POLR1H, NGLY1, DEF6, CDKN2AIP, AREL1, OTUD4, ZNF764, H3-3A, ACSL6, P4HB, VPS29, DEAF1, AP4M1, HERC4, SLC16A3, GALNT12, PKLR, VIRMA, ABHD5, SLCO4C1, EFCAB13,
SRSF6, DRC9, YWHAZ, SOD2, GAK, PARP1, ATRX, CAMSAP2, FAT1, TRIM62, SMG5, MRPS18C, ESYT3, TPM4, NOC2L, TRIB1, NDUFC2, CDKL4, MTHFS, CREB3, WDR11, USP9X, ITGA7, DPAGT1, RUSC2,
HMOX2, LCN15, EOGT, PDHB, RANBP6, TNIP1, E2F1, SEMA3G, KIF21A, WDR45B, WDR83, TCF3, CPAP, CHD1L, CNOT10, GABARAP, BTBD1, FAM76B, ZNF517, TCEA2, NCOA7, PABPC1, VDAC3, NOP14, FANK1,
FOXN3, DSTYK, SLC31A2, VPS16, SLC51B, PCED1A, FAM186A, IRF2BP1, TOPORS, MZT2A, KCNAB2, TYMS, GNG4, CPED1, ELAPOR1, SLC22A11, SFT2D3, TSPAN10, APOH, NAA25, INTS12, CPD, ZNF594, SLC9A5, PTPRN,
PLXNB3, FMNL3, NUCB1, KLF6, SPCS1, SRA1, ORAI3, INTS6, NR3C1, NME1, H2BC4, DRD3, MYO1B, UBE2L3, DUSP11, POLN, GDF9, ACBD7, MATCAP2, GSTK1, PPIF, ZNRF3, HPD, CLN5, RASGRF1,
ZNF696, RPL18, CHDH, MCM3AP, NSMCE2, PLAG1, IARS1, KCNIP2, CCND1, THAP7, LEMD2, SRRM5, VMP1, ANKRD40, SDAD1, LAMP2, CDCA3, CNPPD1, DCTD, SLC16A13, DEDD2, XPC, ELAC2, C1D, TRIB3,
TRA2A, FAM234A, NEU4, PCSK1, SOX9, AFP, JADE1, DTNB, MCAM, PPP4R2, RCN1, CELSR1, FAM237A, MAP2K6, PPP5C, ZZEF1, EPM2A, RPS17, TMEM256, SLC38A1, SMG8, PIK3R1, POLG, DBNL, ARFIP2,
SRP19, TAF11, NCBP2AS2, PTPN12, UBE3A, NOS3, ACSM2B, NKAPD1, SSTR5, TARS2, RAB11FIP3, CYREN, CFAP69, SC5D, APP, PCID2, POLR2B, ORC5, EIF3H, IL1RN, TRAPPC12, ABHD14A, CREBL2, NHP2, INPP5K,
MXD4, BCKDK, PSME4, CDC25A, MAST1, DNAJA1, DHX35, TRAPPC9, KDELR1, CHD2, SCLT1, LRAT, DNAI7, GGA2, ADGRA3, SERPINI1, TRIM35, GTPBP4, CCZ1B, FGFR4, MARCHF8, TM9SF2, SARM1, TIMM23, FAM114A2,
TUBA4A, CNOT6, SLC39A9, ADPRM, IGF2BP3, FKBP7, SUGP2, ZNF528, BICD1, SCAMP1, ITGAV, PPP1R12C, CRIM1, HAGH, DUS2, CCDC25, PPP1R10, DENR, EPS15, HYAL2, NFATC3, DPF2, MAP2K2, UTP3, STARD9,
CDKL3, CLASP1, EFCAB10, DNTTIP1, SANBR, H6PD, TMEM203, TKT, PPOX, DNAJC2, AIFM2, RBM15B, CFAP276, ZNF878, POU2AF1, MBD6, MAPK8IP3, UBE4A, ZNF611, MNAT1, COPZ1, EME1, SLC45A4, RASA1, CPSF4L,
SERPINB1, ABT1, AMBP, XXYLT1, GPRC5B, TMT1B, CCT6A, NTMT1, H2BC21, PGAM5, SMIM1, RBM23, DDX5, ZNF326, NRP1, PARP16, CDADC1, ZNF155, VAMP8, PLAGL2, TRMT10A, CLTCL1, CNBD2, ZNF341, SNX18,
HDAC2, NADK, SCAP, FAH, MTHFD1L, TBC1D15, ZNF28, CAMSAP1, NAGPA, CMTM3, DLST, MRPL12, TGS1, ZCCHC4, XPO6, KCNK12, CFL1, ZBTB18, FLNA, TKFC, TTLL1, DDX23, PRICKLE4, UBR4, COMMD1,
LARP1, PON3, RPL15, POP4, MRPL58, COL4A6, MASTL, AKAP17A, LSM11, UBQLN4, KCNB1, DHFR2, CRYGC, KCNH6, FGG, DYRK4, ZSCAN9, CLDN14, KIAA1586, DOP1B, KPTN, MEIS1, FBXO45, TPD52L2, KMT5A,
PPP3R1, ARL4D, VIL1, ANXA2R, MAP3K9, HBP1, SAC3D1, LACTB2, GPS2, ANXA5, GLRX2, ZNF579, UBFD1, HMGN2, AIPL1, ESRRA, FMO4, VSNL1, APOBEC3B, MRPS18B, ODAD4, RPS28, CRYBG1, H1-5, WDR27,
TUT1, VPS13D, TGFB1, ZBTB11, FBXW2, PIMREG, ADRM1, POLE4, RGS3, DEFB1, TMED1, IGFL4, DNLZ, NCAPH2, NUDT13, GEMIN7, CCDC102B, NEK4, SLC12A4, TBL1X, SLC9D1, IST1, BANF1, WIPI1, UTS2B,
C19orf44, BUD13, RERG, ZFP90, HCCS, SPDL1, TNRC6C, ANKRD16, CCDC57, PPP1R11, SPMIP6, SLC3A2, TMC6, BTG2, CATSPERD, ARFRP1, VPS28, PCDH9, SEPTIN11, KRAS, TMEM140, ELP1, ZNF575, SH3BP4, NEMF,
PSPH, OSBP2, CSTPP1, MAK, NF2, RIF1, MCM5, LRRC47, IER5, MCM8, TMEM33, FOXO3, KAT5, SLC22A4, FEM1B, GHRL, DIDO1, DNAJC25-GNG10, TNFRSF10D, MRPL39, ACBD4, LGALSL, IFNGR1, RUVBL1, SARS1,
RPL26L1, MYRF, DDX56, ATP7B, ARHGAP40, SEMA4C, HS3ST2, ERMP1, PCDHB13, MRPL38, CCDC124, CARINH, TMEM192, IFRD2, TOMM22, ENTREP3, SPCS2, FN1, NOL4L, SLC35A3, AOC2, TTC1, MIS18BP1, KLHL21, CHCHD7,
VRK1, GPCPD1, METTL21A, TARBP2, HERC3, LRRC28, RBPMS, DTNBP1, FANCM, AP1S1, PSMA6, TSEN54, MAPK13, ANKRD46, BCORL1, MRPL53, CCDC142, SLC36A1, GPER1, COMMD9, CHAMP1, FUT8, GEMIN2, ASIC3, DHX29,
GPATCH2L, CCNK, FAAP20, PRKCQ, UBE2B, CYP27A1, CFB, C6orf120, ZNF397, RIOX1, PACSIN2, RAB7A, TUBGCP3, NRSN2, DDX55, IP6K2, SPRED2, SCML2, GUSB, LRP4, IL40, MSX1, ESCO1, MRPL3, NDOR1,
ZNF581, ZNF48, TTLL13, TYW5, CCDC144NL, KIF12, TPK1, LRIG1, MST1, ATP5MF-PTCD1, RPL36A-HNRNPH2, WASHC2A, PPP1R37, SDK1, ITGB1, TSLIG3B, ATMIN, LPIN1, EIF2B3, COPS7A, CYB5R4, CD274, SLCO4A1, RAB21, NUDT7,
EEF1AKMT3, CA5A, CARD10, CLOCK, TVP23B, NFKBID, EIF2B2, SMYD5, FTCD, SORBS2, PRR36, SKIC3, AQP10, DONSON, SCO1, SELENOP, SOWAHC, ENKD1, FBXO43, C1GALT1, IPO4, FNBP1L, WDSUB1, NOP58, TZMP1,
VPS33B, BUD31, SHLD2, PTCH1, SDE2, MTG2, GTPBP10, POM121, PICALM, UBE2S, MYCBP2, DHRS13, PSMA2, C1RL, FAM131A, TRMU, ALG1, KIF14, ARPC5L, SEC63, DNMT3A, FERRY3, USP3, H4C1, APOA2,
DAPK2, ZFR, HBEGF, MASP2, TM4SF1, YOD1, POLR2L, STK25, TMEM50B, CCDC71, AAK1, PLCD1, GPX2, JRK, ARF4, STX2, KLHDC10, SERPINH1, RHBDF1, RINT1, CAMK2N1, VDAC1, CXCL12, ZNF350, TLE3,
GLB1L, CASP8, PSIP1, TSHZ1, NSUN5, PRKCZ, PARP10, BPTF, NOB1, ACKR2, ARMC5, R3HDM2, RAB42, DTD2, IGDCC3, NDUFB7, ASGR1, HTRA2, SMG1, RASL11A, EPB41L5, SRRM3, GPI, TAMM41, CZIB,
BCL7B, CIAPIN1, KDM3B, MRM2, PHF1, POLR2J3, ZNF501, TRIP4, PCTP, SPTAN1, PFKFB4, TTC17, TPM1, EPHB3, FAM120B, MRM3, CPEB4, NFE2, CORO1A, KLHL28, NR4A1, PNRC1, APOA1, MAB21L3, FAM107B,
RTF2, BET1, UPK3BL1, RPL17, TSFM, ZNF697, B4GALT4, TMEM181, EEFSEC, FAM8A1, BRD2, RAD52, RPS6KC1, GINS1, CENPO, GET4, FASN, C20orf204, GLUL, BAMBI, HSD3B7, AKR1A1, RNF169, CDCA4, SLC2A4RG,
CCDC107, CEP170B, SGSM2, TMEM132A, FAM3C, SCAND3, RUSF1, PEX5, RTTN, NAA38, CNIH2, MIDN, APTX, NXN, CPSF1, SOD1, SLC25A13, RFC5, YWHAG, LRRC59, HPN, ANXA9, NFIB, ACAA1, GRM2,
SYT8, LRRC75B, TUT7, STX10, ARPP19, PUS7, RIPK1, TMEM222, PMPCB, DECR2, FARSA, ZNF419, NUP107, WDFY2, PIGQ, FAM20B, NOLC1, TRPM4, DYNC2I1, ZFP41, PIK3R3, RPS21, STX8, DPH5, TEAD1,
DDX51, NUBPL, MSTO1, AXIN1, PHF21A, TM9SF4, KIF11, REXO4, MRPL9, NOL10, SMC3, DBI, PPP2R5E, ALOXE3, PDK4, GATA2, IQGAP3, TTC19, RNASEH2A, TMEM138, NECTIN1, PTEN, PSMB3, EAPP, IMMT,
ZNF24, ZFP1, NUDT9, C14orf93, PCCB, GRIK4, MINDY2, GRM1, NUP54, UBR7, RPL17-C18orf32, FGD4, HDLBP, TBC1D19, PIGBOS1, OARD1, NELFE, TAOK2, ITPR3, C12orf43, SARS2, COASY, AGL, FOXRED2, NTAN1,
PPT2, SLC35E1, HPS3, LONRF3, TSNAX, TBC1D12, PABIR2, MAPK8IP2, PDE8A, ABI2, TLCD3B, STRADB, OSCP1, ODC1, PIK3CA, COX6B1, PPM1D, TMED8, SNRPA1, SEC14L1, MAVS, SOCS5, LCK, HIRA, FKBP15,
SLC2A1, GBA1, CDC16, AGAP3, LSM5, JSRP1, GPN3, UFL1, GDAP1, ARL17A, PUM1, MED9, WAS, POLR2J, DDX1, TCTA, PANK1, SMC4, MATR3, RNF123, UNC80, MIEN1, CEP104, HIBCH, HSPA1B,
PTPN23, NDUFB10, FTL, WASHC4, ALCAM, TK1, WHR1, RPS10-NUDT3, LIMS1, RIN1, AP3B1, ANKRD31, DOT1L, ABCB10, SIDT2, EPCAM, TBC1D8, HAAO, CPSF6, CTR9, STMN3, FKBP3, TMEM268, FAM234B, SFRP4,
SCAND1, KDM3A, HACE1, POFUT3, ZNF649, CDK1, GLRX, SHTN1, FBF1, RPS9, CEBPZ, RPAP2, RHOF, ZBTB26, SULT2A1, MTF2, ZSCAN12, SLC24A1, CCDC117, TBCB, TIMCC, MT1X, VPS37D, LEO1, XYLB,
PNPLA7, CMTM8, ASF1B, AP2S1, TMEM14C, CPB2, ST7, BARHL1, KBTBD4, NUP58, ZNF283, DXO, TJP3, GSDMD, RPL19, B2M, TIMM29, DCAF11, EFL1, TSKU, WDR24, SACM1L, ZNF620, SGTA, TFDP1,
MTERF1, METAP1D, SIX4, TUBGCP6, FUT5, PDGFRB, ELOVL3, NAT9, WASHC5, FCF1, CCDC159, PAAT, FBXO25, CCL16, GEMIN6, EMILIN2, NUAK2, ETV6, TMEM256-PLSCR3, IQCB1, BMP4, ANKRD13C, MST1R, IFT74, VAT1,
BCKDHA, GSTCD, RAB3IL1, NFE2L1, H1-10, TOLLIP, MPST, B3GNT4, UBXN2A, SUMF1, GUCY1A2, ADSS2, MRPS15, EXOSC6, CTSA, EXOC3L1, NSG2, APOLD1, ATOSB, BATF2, PACRGL, DNER, AIRIM, TSSK6, RMDN2,
HMGB1, COPE, ANGPTL1, NOS1AP, PTTG1IP, CFAP77, MRPL28, ELL, TOMM20, NOC4L, SIN3A, CFLAR, LRRC37A3, SNRPB, AAAS, TAFA2, KLHDC2, XPNPEP3, ZNF112, YKT6, NBPF11, SNRNP25, ZFYVE27, SLC25A35, EXOC3L4,
NEURL2, MRPS12, SHF, CLCN7, TRPV2, MGRN1, RAP1GDS1, NAA20, SERPINE1, ADRA1D, RPS3, FAM133B, DARS2, TRMT2A, FIBP, DDX41, DDX19A, ANXA4, PDE4C, ARMC6, L3MBTL1, SURF6, HROB, SLC35E2B, CHD8,
BRF2, TINAGL1, RGMB, TOGARAM1, PTRHD1, TUFM, STAR, TMEM186, OAZ2, DHX33, ZNF721, PTPN4, RBM3, TNFAIP3, SH3GLB1, MCRS1, TMSB10, FBXO2, ARL6IP1, CASZ1, PIGP, TM7SF2, MBTPS2, PXN, ZFAND3,
SLC25A30, N4BP1, PIM3, ETV2, FBL, ATP5MF, ATP2A2, CALB1, NOL6, TREX1, CCNYL1, PGRMC2, PCGF5, FASTK, OSBPL9, NUP153, PPP1R9B, NEU1, SPRY1, CALM2, PPP2CB, DDIT3, CDIN1, ST3GAL2, TSR1,
HPR, PPFIA1, ZNF566, GINS2, CIB2, AURKAIP1, ZNF354B, MORC2, ECD, GNAL, SPRYD4, SRP68, GDPD1, PRPF19, B4GALT7, SRSF5, SNF8, CDK5RAP2, USP34, ZC3HC1, TTLL11, MYL6, GALM, CUEDC1, NFYB,
ULK4, GRK4, EBNA1BP2, HNRNPR, BAD, RPL22, GRIA2, FARS2, BCL6, LTA4H, RREB1, PKP3, SLU7, PLXNB1, ZNF69, ZCCHC7, AKR1C4, BCL10, PABPN1, FGL1, F10, TBL2, OAZ1, PXMP2, REV3L,
LRMDA, STK16, ARL1, ZDHHC4, PSTK, TLCD1, DYNLT2, ZSWIM9, CCDC13, PDCD6, TAF10, ECE2, XPR1, LMCD1, GABPB1, RPS4Y1, SEC14L5, ROR1, FBXO32, FOXO1, H2AC7, PPM1N, ARHGAP11B, TRIM52, MMS22L,
SYNRG, BACE1, OAZ3, SSX2IP, NUS1, ATG16L1, PCK2, TTPAL, SNX27, VAC14, MAFK, MITD1, RNASEH1, ATRIP, IDI1, MCAT, GRSF1, SH3GL1, RPRM, SMCHD1, PPIH, BRIP1, ZNF23, GPR160, AMD1,
HOMER1, NCBP2, VPS51, SSR3, VPS13B

Transcription factor: ZNF511 (zinc finger protein 511)
